microRNA: rno-miR-3085
Species: Rattus norvegicus
Database: miRDB v6.0
Method: targets predicted by MirTarget, scored from 50 to 100; a score above 80 is most likely real

Predicted targets, score 80 to 90 (46):
- Sv2b (synaptic vesicle glycoprotein 2b)
- Wscd1 (WSC domain sialate O sulfotransferase 1)
- Ccdc185 (coiled-coil domain containing 185)
- Maff (MAF bZIP transcription factor F)
- Rnf26 (ring finger protein 26)
- Hsh2d (hematopoietic SH2 domain containing)
- Mroh7 (maestro heat-like repeat family member 7)
- Ptprj (protein tyrosine phosphatase, receptor type, J)
- Pno1 (partner of NOB1 homolog)
- Antxr1 (ANTXR cell adhesion molecule 1)
- Appl2 (adaptor protein, phosphotyrosine interacting with PH domain and leucine zipper 2)
- Tbl1x (transducin (beta)-like 1 X-linked)
- Gpn2 (GPN-loop GTPase 2)
- Rgl1 (ral guanine nucleotide dissociation stimulator like 1)
- Slc39a13 (solute carrier family 39 member 13)
- Tmt1b (thiol methyltransferase 1B)
- Ring1 (ring finger protein 1)
- Ctns (cystinosin, lysosomal cystine transporter)
- Art4 (ADP-ribosyltransferase 4)
- Lmf2 (lipase maturation factor 2)
- Fxyd1 (FXYD domain-containing ion transport regulator 1)
- Kcnk6 (potassium two pore domain channel subfamily K member 6)
- Ube2ql1 (ubiquitin conjugating enzyme E2 QL1)
- Alg1 (ALG1, chitobiosyldiphosphodolichol beta-mannosyltransferase)
- Selenoi (selenoprotein I)
- Inka2 (inka box actin regulator 2)
- R3hdm4 (R3H domain containing 4)
- Fyco1 (FYVE and coiled-coil domain autophagy adaptor 1)
- Dock8 (dedicator of cytokinesis 8)
- Atp1b4 (ATPase Na+/K+ transporting family member beta 4)
- Clasp2 (cytoplasmic linker associated protein 2)
- Map1lc3b (microtubule-associated protein 1 light chain 3 beta)
- Mrpl52 (mitochondrial ribosomal protein L52)
- Ing2 (inhibitor of growth family, member 2)
- Mmd2 (monocyte to macrophage differentiation-associated 2)
- Slf2 (SMC5/6 complex localization factor 2)
- Hps3 (HPS3, biogenesis of lysosomal organelles complex 2 subunit 1)
- Sst (somatostatin)
- Slc25a42 (solute carrier family 25, member 42)
- Kcnv2 (potassium voltage-gated channel modifier subfamily V member 2)
- Ccdc172 (coiled-coil domain containing 172)
- Tnrc18 (trinucleotide repeat containing 18)
- Srd5a2 (steroid 5 alpha-reductase 2)
- Nfasc (neurofascin)
- Capn7 (calpain 7)
- Slc60a1 (solute carrier family 60 member 1)

Predicted targets, score 90 to 100 (19):
Eeig2, Prkab1, Ap1g1, Tor3a, Ndst1, Txnip, Sap18, Wdr81, Josd1, Sh3bgrl3, Yrdc, Klhl7, Spata1, Zfand3, Gatad2a, Pik3cb, Usb1, Ago1, Mapre3
